# negative regulation of mRNA splicing, via spliceosome

Organism: Drosophila melanogaster
Source: Gene Ontology annotations
Aspect: biological process
Evidence codes: IDA direct assay; IMP mutant phenotype; IPI physical interaction

Any process that stops, prevents or reduces the rate or extent of mRNA splicing via a spliceosomal mechanism.

Genes annotated directly (2):
- snRNP-U1-70K (small ribonucleoprotein particle U1 subunit 70K): involved in, IPI with Psi PMID:11545738
- Psi (P-element somatic inhibitor): involved in, IMP PMID:11545738; IDA PMID:7958851

Identifier: GO:0048025
Synonyms: down regulation of nuclear mRNA splicing, via spliceosome; down-regulation of nuclear mRNA splicing, via spliceosome; downregulation of nuclear mRNA splicing, via spliceosome; negative regulation of nuclear mRNA splicing, via spliceosome
Parent terms: is a negative regulation of RNA splicing; is a regulation of mRNA splicing, via spliceosome; is a negative regulation of mRNA processing
Regulates: negatively regulates mRNA splicing, via spliceosome
